Phenotype: cuticle development variant
Species: Caenorhabditis elegans
Database: WormBase phenotype annotations
Description: Any variation in the progression of the formation of the rigid external coating (which is secreted by the hypodermis, seam and some interfacial epithelial cells) over time compared to control animals (Wormatlas).
Identifier: WBPhenotype:0000201
Parent terms: is a pericellular component development variant
Child terms with annotated genes: cuticle attachment variant (5); alae variant (65); no cuticle (5); surface coat variant (33)

Genes whose perturbation gives this phenotype (18):
- bltp-3B (Chorein N-terminal domain-containing protein): (allele) WBPaper00040698
- cat-4 (GTP cyclohydrolase 1): (allele) WB:WBVar00143773
- egg-6 (Leucine-rich repeat-containing protein egg-6): (allele) WBPaper00040698
- F59G1.10 (ncRNA): (allele) WBPaper00001002
- F59G1.12 (ncRNA): (allele) WBPaper00001002
- F59G1.13 (ncRNA): (allele) WBPaper00001002
- F59G1.4 (LisH domain-containing protein;VQ domain-containing protein): (allele) WBPaper00001002
- fat-2 (Delta(12) fatty acid desaturase fat-2;Fatty acid desaturase): (allele) WBPaper00005233
- grh-1 (GRHL1/CP2 C-terminal domain-containing protein;Grainyhead-like protein 1 homolog;Grh/CP2 DB domain-containing protein): (RNAi) WBPaper00006017
- let-4 (Leucine-rich repeat-containing protein let-4): (allele) WBPaper00040698
- lin-14 (Protein lin-14): (allele) WB:WBVar00089587; (allele) WB:WBVar00089589
- lin-4 (ncRNA): (allele) WBPaper00001002
- pst-1 (Adenosine 3'-phospho 5'-phosphosulfate transporter 1): (allele) WBPaper00036358
- rbd-1 (RRM domain-containing protein): (RNAi) WBPaper00006468
- sec-23 (Protein transport protein SEC23): (RNAi) WBPaper00006236
- sym-1 (Leucine-rich repeat-containing protein let-4): (allele) WBPaper00040698
- T25C12.11 (ncRNA): (allele) WB:WBVar00089587
- T25C12.12 (ncRNA): (allele) WB:WBVar00089587

Further genes annotated to more specific terms (87):
alg-2, cuti-1, rax-2, nhr-49, pry-1, daf-11, bah-3, bus-12, daf-7, unc-37, adn-2, srf-10, 21ur-15583, C07H6.10, cut-1, hbl-1, rack-1, vha-4, srf-1, sma-4, cut-3, pal-1, nsy-1, daf-5, daf-8,
nhr-2, trpp-3, lin-29, che-3, tat-1, tax-4, dcr-1, kin-20, cut-6, T07D3.11, cki-1, ali-1, bus-4, daf-4, ifa-3, cut-4, let-7, bar-1, lsy-22, lpr-3, srf-3, nekl-3, hmgr-1, mab-5, tir-1,
pha-4, daf-6, pash-1, puf-9, T07D3.10, srf-2, rbm-28, osm-3, vha-1, ain-2, prp-40, cgh-1, dre-1, cut-5, alg-1, lin-42, pmk-2, air-2, lin-43, bub-1, fust-1, daf-14, vha-5, bus-17, sek-1,
mlt-10, daf-1, lin-41, tim-1, egl-18, daf-3, apl-1, ain-1, acn-1, qua-1, C42D8.13, glp-4
